CDK12 (cyclin dependent kinase 12)
Homo sapiens, KEA3, PIPs library

Content: binding partners predicted by PIPs

Interacting proteins (39):
- BRCA1 (BRCA1 DNA repair associated)
- MLXIPL (MLX interacting protein like)
- SNRNP70 (small nuclear ribonucleoprotein U1 subunit 70)
- RPS13 (ribosomal protein S13)
- CTDP1 (CTD phosphatase 1)
- HNRNPA2B1 (heterogeneous nuclear ribonucleoprotein A2/B1)
- CPSF1 (cleavage and polyadenylation specific factor 1)
- PABPC1 (poly(A) binding protein cytoplasmic 1)
- POLA1 (DNA polymerase alpha 1, catalytic subunit)
- RPRD1B (regulation of nuclear pre-mRNA domain containing 1B)
- TAF10 (TATA-box binding protein associated factor 10)
- CREBBP (CREB binding lysine acetyltransferase)
- POLR2A (RNA polymerase II subunit A)
- RPL18A (ribosomal protein L18a)
- STAT5B (signal transducer and activator of transcription 5B)
- TCEA1 (transcription elongation factor A1)
- RPL10A (ribosomal protein L10a)
- LMNA (lamin A/C)
- PIN1 (peptidylprolyl cis/trans isomerase, NIMA-interacting 1)
- CCNT2 (cyclin T2)
- RBM46 (RNA binding motif protein 46)
- PRKCI (protein kinase C iota)
- HNRNPF (heterogeneous nuclear ribonucleoprotein F)
- HSPA8 (heat shock protein family A (Hsp70) member 8)
- HTATSF1 (HIV-1 Tat specific factor 1)
- CCNL1 (cyclin L1)
- CSTF1 (cleavage stimulation factor subunit 1)
- GTF2B (general transcription factor IIB)
- SYNCRIP (synaptotagmin binding cytoplasmic RNA interacting protein)
- MCM3 (minichromosome maintenance complex component 3)
- EIF4E (eukaryotic translation initiation factor 4E)
- PRKAA2 (protein kinase AMP-activated catalytic subunit alpha 2)
- EEF1A1 (eukaryotic translation elongation factor 1 alpha 1)
- H4C1 (H4 clustered histone 1)
- HSPH1 (heat shock protein family H (Hsp110) member 1)
- BARD1 (BRCA1 associated RING domain 1)
- SAFB (scaffold attachment factor B)
- SMN2 (survival of motor neuron 2, centromeric)
- IMPDH2 (inosine monophosphate dehydrogenase 2)
